L-arginine transmembrane transporter activity
Arabidopsis thaliana, Gene Ontology annotations

Enables the transfer of L-arginine from one side of a membrane to the other.

Identifier: GO:0061459
Synonyms: arginine transmembrane transporter activity; L-arginine transporter activity
Parent terms: is a basic amino acid transmembrane transporter activity; is a L-amino acid transmembrane transporter activity
Aspect: molecular function
Evidence codes: IDA direct assay

Genes annotated directly (3):
- CAT5 (cationic amino acid transporter 5): enables, IDA PMID:15377779
- BAC2 (Mitochondrial substrate carrier family protein): enables, IDA PMID:16730327
- AAT1 (amino acid transporter 1): enables, IDA PMID:15377779; IDA PMID:8618839
